Organism: Homo sapiens
Source: miEAA, NPInter precursor

microRNAs (2):
- hsa-mir-29c
- hsa-mir-99a

microRNA set: DDX42
